Mus pahari: curated Gene Ontology annotations
Source: UniProt-GOA
Evidence codes: ISS sequence or structural similarity

intracellular phosphate ion homeostasis (biological process, GO:0030643)
- Xpr1 (Solute carrier family 53 member 1): involved in, ISS

melanosome organization (biological process, GO:0032438)
- Apoe (Apolipoprotein E): involved in, ISS

phosphate ion transmembrane transport (biological process, GO:0035435)
- Xpr1: involved in, ISS

putrescine biosynthetic process (biological process, GO:0009446)
- Odc1 (Ornithine decarboxylase): involved in, ISS

regulation of protein catabolic process (biological process, GO:0042176)
- Odc1: involved in, ISS

cytoplasm (cellular component, GO:0005737)
- Odc1: located in, ISS

extracellular exosome (cellular component, GO:0070062)
- Apoe: located in, ISS

extracellular region (cellular component, GO:0005576)
- Apoa1 (Apolipoprotein A-I): located in, ISS
- Apoe: located in, ISS

extracellular vesicle (cellular component, GO:1903561)
- Apoe: located in, ISS

multivesicular body, internal vesicle (cellular component, GO:0097487)
- Apoe: located in, ISS

nucleus (cellular component, GO:0005634)
- H3110 (Histone H3.1): located in, ISS

plasma membrane (cellular component, GO:0005886)
- Xpr1: located in, ISS

adenine phosphoribosyltransferase activity (molecular function, GO:0003999)
- Aprt (Adenine phosphoribosyltransferase): enables, ISS

efflux transmembrane transporter activity (molecular function, GO:0015562)
- Xpr1: enables, ISS

inositol hexakisphosphate binding (molecular function, GO:0000822)
- Xpr1: enables, ISS

ornithine decarboxylase activity (molecular function, GO:0004586)
- Odc1: enables, ISS

phosphate transmembrane transporter activity (molecular function, GO:0005315)
- Xpr1: enables, ISS

protein homodimerization activity (molecular function, GO:0042803)
- Apoa1: enables, ISS
- Odc1: enables, ISS
